Organism: Rattus norvegicus
Source: Alliance of Genome Resources disease annotations
Evidence codes: IEA electronic annotation

Associated genes (1):
- Prkar1a (protein kinase cAMP-dependent type I regulatory subunit alpha): implicated via orthology, IEA based on PRKAR1A (Hsa)

Disease: primary pigmented nodular adrenocortical disease 1
A primary pigmented nodular adrenocortical disease that has material basis in heterozygous mutation in the PRKAR1A gene on chromosome 17q24.2.
Identifier: DOID:0070546
Synonyms: adrenal Cushing syndrome, due to PPNAD1; Adrenocortical Nodular Dysplasia, Primary; Pigmented Micronodular Adrenocortical Disease, Primary, 1; PPNAD1
Parent terms: is a autosomal dominant disease; is a primary pigmented nodular adrenocortical disease
